Organism: Homo sapiens
Source: Harmonizome dataset Klijn et al., Nat. Biotechnol., 2015 Cell Line Gene Expression Profiles
Set type: cell line
Association: gene-cell line associations by differential expression of gene across cell lines
Measurement: gene expression by RNA-seq

High expression (1000):
LLPH, MAPRE1, WIZ, RAB12, SIVA1, HELB, TRIP4, VAPA, RALBP1, TPX2, SUMO3, MIS18A, KIF3B, POLR3F, APOBEC3A, BRD4, AKAP8, HACL2, TTC1, ARMC1, VESTAR, PSMA4, FAABTP, NUP107, YWHAH,
DCLRE1C, AZIN1, MYL12A, REEP3, MCTS2, CAND1, APOBEC3B, RAB21, MIR1825, OIP5, DYRK2, MAGT1, AMDHD1, PRIM1, TMBIM4, SPDL1, PPP4R1, AKAP8L, ZWILCH, TIPIN, UBE2D1, PCLAF, POLR2M, ZNF2, DSN1,
DRG1, PTTG1IP, GINS1, TAF1A, METTL4, BROX, NOTCH3, RSU1, THAP10, CDCA4, TWSG1, DCAF13, MKKS, CCT2, POFUT1, RNF111, TAF3, SLX4IP, WDR53, KIN, TSLIG2, OTUD1, SENP8, CNOT2, NSL1,
EIF2S2, NUDCD1, ITPRIPL2, NTAN1, XRCC6, IFTAP, TP53, ASXL1, MTBP, C21orf91, EBAG9, WDR44, NAPG, HSPA13, LCTL, EFR3A, AIDA, ICE2, EMC3-AS1, SMYD2, CDK5RAP1, BTG3, ACBD7, UBE2A, LMAN2L,
TK1, PRPF18, MASTL, YME1L1, UBE2G2, NRIP1, MTFR1, RRP15, COMMD2, YEATS4, TBC1D15, PCNA, SGF29, RBL1, TIMM21, ATG5, PANK3, TSPAN6, MRPS5, FCF1, STEEP1, TMX3, MEIOC, MYL12B, HMMR,
RAD54B, DNAL4, CTNNB1, VPS35L, TTLL9, RIOK3, RMC1, ITCH, CHMP2B, PPIL4, DSCC1, VPS4B, PKM, HAUS2, PSMC3, XRN2, CLBA1, SPIN4, ARL13B, LTO1, LOC100506325, PWP2, PTGES3, ZFAND6, SLC25A17,
MCM10, ATP6V1C1, CPNE1, PAK1IP1, CGRRF1, TM9SF4, ASB7, RBBP9, AAR2, ERBIN, MSH3, LOC401052, PSMB1, TXNDC9, BTBD6, UFD1, POLR2B, LRIG3, ENDOV, CEP20, ENY2, PNPO, CHRAC1, EMC2, TMX1,
RPP38, FRS2, MIR4775, TGFB2, SOCS6, EXOC1, CYRIB, MIS12, TMEM9B, DPP8, G3BP1, PEX2, UBE2Q2, METTL1, PARG, KATNBL1, ZNF619, UIMC1, SNRPD3, NSMCE2, VTA1, ATAD2, KGD4, LOC100507437, IGFBP3,
ADSS2, NDC80, ANXA2, HSD17B6, OSBPL1A, MORF4L1, DPY19L4, SLX9, PACC1, CCNB2, CTDSPL2, SPIN1, NBN, ABI1, EFCAB11, MTPAP, CHRNA5, STK3, MLF1, SMC1B, EIF3J, ST20-MTHFS, RYK, ZMAT2, THOC5,
GRIP1, GINM1, PLSCR1, APOL6, TMEM14C, KIF18A, MMGT1, PHF5A, TYW2, SUMO2, CXADR, PTPRK, SRFBP1, MTHFS, WDR89, LAMP3, C21orf91-OT1, NEK11, SNX5, RAB18, TATDN1, NGRN, DUSP10, ZNF620, HDGFL3,
MRPS23, JPX, ARPC4, MGME1, TMEM182, COMMD7, DTWD2, RAP1B, ZMYND11, FAF2, ENOSF1, C6orf52, H3-3B, PCTP, EIF4G2, KLF10, NOL11, HARBI1, RPA1, GNB5, LOC100505991, MAPDA, F2RL1, UBE2W, UBB,
MED19, MAP3K2, SMG8, GDI2, GOLPH3, CRNKL1, PIP4K2C, FIP1L1, TRIM59, KAT14, THAP2, SKA2, AQR, KCNMB4, SAXO6, UBE2V2, UBE2T, RBX1, RARS1, GUSBP1, YWHAH-AS1, PSMC6, ANGEL2, LINC01547, GGH,
C3orf38, SUPT3H, MAMSTR, CLDND1, HTATSF1, PARN, INTS14, TAF9B, CDC42, TYMP, RANBP17, SETD9, LOC100128130, CMSS1, C8orf76, CRIPT, MFAP3, TMOD3, BCL2L13, RBM34, LRRC57, MED30, ATXN10, GLB1L, NANP,
SMIM15, FAM91A1, FAHD1, ASPHD2, TBCE, TYMS, PET117, JAGN1, BTD, ZNF165, NCAPH, CCNYL1, DSTN, ADORA2B, ATP23, LEPR, EIF1B-AS1, TAF1A-AS1, BNIP2, FHL2, TFB2M, SNX14, NTN1, OAZ2, SLU7,
PITPNB, ZCCHC10, SRRD, TAF2, C22orf46P, GEMIN2, ZBTB2, CIDECP1, CDC45, ARHGAP29, PDRG1, SAV1, NUDT14, UBLCP1, HSPA1A, PGBD2, ARPC4-TTLL3, APMAP, AAMDC, AASDH, SUPT4H1, TFAM, PPFIA1, CCDC138, ACTL6A,
SIRT5, BCO2, FKBPL, TTK, THNSL1, MRPS17, CMTM6, NME7, TRDMT1, RAB31, TRIM37, NPTN, F8, MAPK9, TRIM52-AS1, ATP5PD, SLC25A5, RCN2, STOX1, CHMP3, HPRT1, ESF1, TLR1, MRPL40, NUDT5,
ERCC4, UTP25, MAT2B, BCYRN1, KCNE2, ZBTB21, RBM17, PPP2CA, PDIA3P1, JOSD1, RB1CC1, UTP23, DUSP18, ENKUR, KLF6, EIF4A3, HSPA1B, ATXN3, NIPSNAP2, USP31, TMEM87A, SRP72, SPRTN, IL13RA1, PPIA,
ATP6V1E1, IQCH, PTPRB, KIF23, SPATA17, RSRC1, WAC, ENO1, TMEM267, INPP5K, MAPK8, RIPK2, FYTTD1, DDOST, RTTN, CCND1, ST13, FAM81A, HNRNPF, MRPL58, PRKCI, DBR1, WRAP53, GIN1, RNF103-CHMP3,
TAF11, USP8, DRC8, NXT1, MTNAP1, KIAA1671, ZNF333, PACS2, GCOM1, TLCD4, SUV39H2, GGPS1, CBY1, HMGXB4, MCM8, RAB2A, TSLIG3B, NUBP1, LOC100506562, AAGAB, OS9, COPS5, CCT6A, NAA20, THUMPD1,
COQ7, BRMS1L, FBXL5, KATNBL1P6, MRPS28, CDK1, ZHX1-C8orf76, CDK4, PALB2, HSPA14, FADD, ICOSLG, KLHL5, DISP1, RASD2, TOMM22, RNF145, MRPL13, TUBD1, CSNK1G1, VIRMA, CDC23, COA5, RBBP5, PPP1R21,
ZNF532, ADSS1, CASC2, EIF3D, TSFM, SGMS1, ZNF770, LRRCC1, BIRC5, LYPLA1, PAK2, RRN3, NEK2, NPM1, TEX30, THAP12, POLR2K, NENF, KIF5B, PLD1, IFNGR1, APOBEC3F, DHRS7B, TMED9, DEK,
MBP, SULT1A2, APOL3, SLC35D4, RPUSD3, PSME2, ORC3, CHMP5, YWHAZ, TASP1, CCDC127, COQ3, NUP43, TBX19, TRAPPC13, ADK, TFIP11, ANKDD1A, NT5DC1, ARL6, LSM2, NARS1, CHEK2, DRC9, OAT,
CSNK2B, LINC00673, SKIL, PPP1R26-AS1, ACTR6, CANX, C1orf74, TRMT6, IQCK, COA8, RIDA, GATD3, TCF20, UBFD1, DESI2, EMC3, NPC1, LZIC, RNF11, ELP4, GRAMD2B, CETN3, C6orf47, FAM177A1, TVP23B,
SPPL2A, MRPS24, NKAP, UEVLD, CASP7, ALDH1A3, SHLD1, TBCCD1, GEMIN6, NUP160, CYB5A, ASCC1, ATP5F1C, IQGAP1, ANXA2P2, CSNK2A3, CMA1, CPSF4L, GTF2A2, JAG1, HAUS1, GSDMD, URGCP-MRPS24, GTF2H4, AKT1,
MMADHC, TGIF1, LRRC49, NHEJ1, ADAMTS4, FLJ21408, ZNF410, CDIN1, LYSMD2, CENPH, WDR70, PCYT1A, IPO7, PARP6, BLM, PDSS1, TAF12, CACUL1, PSMA6, EIF5AL1, ZNF713, AP3B1, ARK2N, PXMP4, APLF,
KIAA1191, BRF1, OGG1, ERGIC3, FZD6, SRP68, MRPS10, DNAH2, STX8, CCNP, PTPN2, CWF19L1, PPWD1, NUDCD2, ARL6IP1, CUL2, ARL5B, SPAG1, CTTN, YIPF6, COIL, POLE3, POMP, ANKRD12, DRAM1,
RTCB, LOC642852, CHM, KNSTRN, TMEM230, PPP2R5A, CAGE1, PSMD12, CD109, C16orf46, DCTPP1, KPNA2, UBXN2B, DBT, CALM2, SLC51A, GPATCH2, CSNK1G3, RAB2B, MOB4, RHCE, SPATA32, MT1X, SLC38A9, RAET1G,
CBY3, HPSE, C3, MIR4435-2HG, MYBL1, IQANK1, MAPK1, SNAPC5, DCTN2, SAP30BP, MIP, LAMP2, CCNC, CCT5, XRCC4, FAIM, RAG2, LMNB1, TIMM23, CHAC2, SEC23B, HEXIM2, SPG21, CRELD1, MIPEPP3,
SMG1P7, BIK, ATP1B1, NXT2, PHF20, ADAM10, COMMD1, CIAO2A, CHRM4, SNRPB2, PANK2, COMMD10, SLC25A32, TLCD4-RWDD3, MTRR, MFAP1, NUP85, TMEM65, RPL26L1, ZNF623, NGDN, CHMP4A, CCP110, BNIP1, TM9SF2,
SRI, WDR76, PDE8A, NAGA, PDZD11, RAP2B, PRMT5-AS1, CDC25C, DHRS4-AS1, PSME1, TMEM50B, DTD1, NRBF2, ZNG1E, TMEM68, DNAH5, ATPSCKMT, FAM228B, ZNF354A, FANCM, PDGFB, TSPOAP1-AS1, TMEM50A, HDAC1, EPRS1,
TMEM67, RBMX2, NOP56, GART, PCNA-AS1, PRR11, ZFAND1, TOB2, CSTF2, SNX6, LGMN, XTBD1, LCA5, TSSK2, NTAQ1, DHTKD1, LMBRD1, C1GALT1C1, PAM, CWC27, NCK1, FAM169A, KPNA1, PIGX, TMEM64,
TGIF2-RAB5IF, YWHAE, SERTAD3, PREP, KATNA1, HOMER3, ARL6IP6, XPNPEP3, FBXO22-AS1, TGS1, NEK7, TM9SF1, C17orf107, DDX56, UBXN2A, BANF1, POC5, RUFY1, CENPW, SMU1, SAMM50, WDHD1, PIGK, TBPL1, BPNT2,
HACD2, ATP2C1, KLHL28, ARHGAP21, CCDC59, ZNF407-AS1, CIMIP2B, TSGA10, KRABD5, PIK3CB, IQCJ-SCHIP1, DONSON, LITAF, IPO11, RPS6KC1, CYB5R4, ENOX2, FSAF1, WTAP, SCHIP1, PADI2, USP12, FBXO15, HDAC8, CHRNA3,
ILK, OSGIN2, LIN52, SKIC8, IRF9, ZBED8, GDE1, CDK7, DNAJA4, ATL2, VCF1, SMC4, IER3, IL23A, ITGB1, ST20, DMC1, SYCP2, TBC1D31, ARL15, LOC100506286, BOLA2, C5orf22, ZBTB42, PFKFB2,
ASB3, RPP40, RNF6, ZNF34, LOC100288181, NR2C2AP, GPR75-ASB3, IRAK2, PRMT5, HOMER2, FBXO27, UTP18, MANBAL, CPNE3, CFAP206, GPR19, ECT2, CSTF2T, SNX16, TMED10P1, RAET1K, DPH6-DT, SNAP29, MAPK6, ZNF252P,
CAST, RAP2C, OTUB2, RAB11A, CPPED1, RAPSN, H2AZ2, SLC24A1, UTP15, CFB, VPS26A, C1R, CEP135, DEPDC1B, KLB, SCAMP2, GFUS, PTER, ANKEF1, SPIDR, MRTFA, IARS2, RARRES1, NUCKS1, PHAX,
CTSV, MDM2, THBS4, NIF3L1, GPN3, CDC73, RMI2, DENR, RACGAP1, MIR1244-1, CD83, COQ10A, TMEM41B, PSMF1, CD14, IL15RA, EIF1B, KIF4A, MTCH2, OSBPL11, CRK, PXMP2, MAP2K1, SLCO3A1, BPNT1,
FANCI, TNFSF9, AQP1, NOSIP, TRIQK, ZMPSTE24, TRPM2, MINDY3, VCPIP1, USP25, FBH1, NDUFAF6, MESD, BMS1P20, LAMA3, PKD2L2, INTS7, RBM18, C5orf15, NDUFV2, NT5C2, ZBTB14, COPS3, TTC5, DCUN1D1,
KTN1, TVP23A, SMPDL3B, CNOT8, GNG10, UQCRC2, DPY30, SLC35E3, MRPS7, NSUN6, DNAI4, ADNP2, CASP8AP2, APOBEC3D, CDKAL1, EIF3E, SMIM7, GDPGP1, ZWINT, BLOC1S6, COMMD4, ZNF41, RIGI, ATF3, NET1,
LOC100507462, PDIA3, CIDEC, GPANK1, LOC100506544, NCOA4, GTPBP8, DCBLD1, CSGALNACT2, BFSP1, POLR2F, LOC100287290, DPH3, C8orf44-SGK3, C14orf119, ASB13, HERC4, SLA2, MRPS9, LOC389831, RNF13, CCDC117, THG1L, GTF2H5, SLC30A6

Low expression (591):
GRK4 CCT6A3P MBLAC1 TNFRSF6B MED24 PBRM1 SNORD55 TECPR1 ARFRP1 LOC100505771 MARCHF1 ARRDC1-AS1 ANKRD34A CA5BP1 IGHMBP2 GNG13 ZSWIM8-AS1 ACAD8 LOC100505620 TRAPPC14 RFNG SLC33A2 NDST2 PAXIP1-DT SNORA17A
RAB24 VPS26B EOLA2 MOGS NSMCE3 FBXL8 ZNF335 ZSWIM8 MED22 KYAT1 KRIT1 TRRAP AKAP19 HSD17B4 PI4KB TMUB1 POM121C ZNF580 MIR4658 KDM5C EOLA2-DT SLC25A6 OCLM C2CD2L MIR4292
TAF6 PLA2G6 AMIGO1 PCSK7 RBM15B LRCH4 GIGYF1 RPL19P12 GLYCTK SNORD43 GBA2 ZNF282 PRICKLE4 MIR4453HG UBAP2L B3GAT3 WDR13 NELFB SNORD33 TMEM129 LOC100129917 PLEKHJ1 CEMP1 INTS1 NSUN5P1
LOC100506458 SNORD42B LOC155060 LOC202181 POLR1HASP ZNF182 PHKA2 TAS2R14 RHBDL1 NIT1 MXRA8 RBM33 ZNF767P TMPRSS9 ZNF746 PPP1R35 DNAJC30 CIRBP-AS1 SH2B1 CCDC142 VPS9D1 CAPN10 DALRD3 UCKL1-AS1 PNPLA7
RHOT2 MST1 SCRN2 DNASE2 MIR658 GRIPAP1 GGCX RCC1L GNB2 ORMDL3 SEC24B-AS1 ZGPAT TRIM27 ZNF451 RTEL1-TNFRSF6B RTEL1 ZNF585A EP400P1 ZNF320 KMT2E COMTD1 POM121 SLFNL1-AS1 SEC16A LOC493754
INPPL1 NPHP3-AS1 NDUFAF3 APAF1 ZNRF2P2 SNORD89 FTH1P3 KMT2C EZH1 LOC100630918 LENG9 ZNF813 FBXW5 LRRC41 DELE1 LINC00235 PLCXD1 FKTN MRPS34 KCTD7 CPSF4 PRR22 IFT74 ZNF865 GORASP2
SETD1B SNORD4A NRIP2 MIR1307 FBXL15 SNORA50C SNED1 COPS6 NHLH1 SAP25 DENND4B ZNF738 RNF123 KDM4B PVRIG ATP11C DENND4C MIR1227 EXOC2 PYGO2 SAP30 TRAPPC2 EOLA1 ZBED1 ZFYVE27
TBC1D25 SNORA1 GATD1 CACNA1G MIGA2 SNORD59B DIDO1 ZBTB32 ATG2A HAGHL LHX4 MIR637 IRGQ ANKIB1 USP20 DNAJC27-AS1 ZBTB45 GCHFR NBDY MRM1 AJM1 MKLN1 LHX4-AS1 NSUN5P2 NRG4
LINC-PINT TELO2 ZNF587B RNF126 PLPP6 TTC31 LOC286437 LOC100288123 EIF4H SLC66A1 TMEM120B PHKA2-AS1 SYNRG LOC441124 ARL6IP4 CXorf38 TMEM115 NISCH HADH NBPF15 SPG7 RPL19 FLJ38717 FASTK NUBP2
PPP6R1 SPATA6L SNORD32A WDR6 PSMD3 PIP4K2B PRRC2B LINC01004 RIC1 DPY19L2P2 ASB16 PKLR ZNF154 CCDC183 NOM1 ABHD16B FNIP2 IDUA ADAM1A PHF8 SMARCA2 MIR3176 GMPPB LOC100128653 KLHL15
CENPT CCAR2 FAM184B COX18 RAB26 ANTKMT LYPLA2 RHBDD2 TSC22D4 PPOX GTPBP6 SCAP H2BC18 MAPK8IP3 PPP2R1A NICN1 ABCA17P LINC01023 LENG8 LINC01000 ABCB10 SIMC1 TMEM88 NDUFS7 LINC01126
TRAPPC12 SCMH1 AARSD1 ACSF3 PTCD1 ABCB8 SNORD12C SCART1 TMEM198B TSR2 ATP5F1D PPP2R1B ZNF595 LOC100272217 LOC100506634 TUBGCP6 MTMR1 MDH2 TPM3P9 RAVER1 REX1BD PAXIP1 EGLN1 ACP4 FKBP11
TMEM175 HAUS6 TAF1C NKPD1 CAPN15 ITGA10 MIR4453 KDM4C ITFG2 URM1 SLC34A3 SMARCA5-AS1 ENGASE ATG4D HSF4 KMT2E-AS1 MZT2B NAGLU HK2 CCT6A2P MLLT6 CCDC183-AS1 SND1 FOXRED1 TNPO3
ZNF761 C19orf25 FAM219B CDK10 RBAK-RBAKDN ZNF638-IT1 TIPARP-AS1 DPY19L2P3 FCSK SLC35B4 ZNF616 SPAG8 XAB2 AMZ1 AVL9 ARHGEF1 MAN2C1 ZDHHC24 ANKMY2 ZNF587 SUGP2 LAMTOR4 LINC01089 INE1 CCNT2
WFIKKN1 KLHL17 EEF2 PPP2R2D ANKRD65 EXOSC6 SIRT6 APTR MUSTN1 C9orf163 AUP1 RRAGA AMDHD2 MASP2 CUL1 HUWE1 BRAT1 MIR671 TIGD6 LOC653160 SNORA18 SMG5 AFF1 KMT2D SLC35H1
RERE LOC100289561 TIMM13 MST1P2 MIR210HG DMAC1 DNAAF5 CCNJ USP19 ZNHIT2 SSC5D ZNF35 DNMT3A TMEM160 TMEM164 USP30-AS1 CC2D1B TPRN BRD10 SRRM2 PDAP1 ZNF468 PMS2P1 CLK2 MGRN1
ARSA SPATA31H1 ZNF585B LIME1 MRPL53 KIAA1586 FTCD SLC75A1 BICRA TMEM266 LONP1 COASY MAMDC4 NBPF11 PDK1 RPS15AP10 AGAP3 SNORD6 FBXO31 STX16-NPEPL1 RARA SEPTIN1 LIG4 TSLIG3C SNPH
ACLY MZT2A RANBP6 RBM19 LRWD1 SIK2 EOLA1-DT ATP5MF-PTCD1 FREY1 SNORD23 RELL2 COX8A G6PC3 ZNF816 SZT2 UFSP1 ZNF107 GCDH PNKP CIAO3 BTBD2 LOC729737 VPS13A POLR2E CLIP3
LINC01347 C1orf122 TRAPPC5 ZNF426 SYT2 MIR3651 SNORD20 E4F1 USP30 BAZ1B ZNHIT1 SNORA84 GPI PPDPF SLC25A22 TES ZNF500 CEND1 EME2 TAS1R3 RAPGEFL1 CISD3 LOC728715 PTPN23 DUS3L
BUD23 LOC100129484 MEN1 ASH1L-AS1 SNHG7 IGFALS DHX30 AP5Z1 CHTF18 NCKIPSD SNORD104 ADAT3 PDHA1 CCDC17 HECTD4 OGFR TFE3 FHIP2B ZNF687 MAP3K10 LOC100653247 AK3 THYN1 SNORD80 CRCP
D2HGDH LOC644794 ZNF432 SEC24D LINC01465 GTF2I NR3C2 SEC24C NEURL2 NDOR1 YJU2B PPM1M PORCN LINC00174 SNORA59A RNF166 ALG9 MIR564 NDUFS8 MIR4315-2 LOC100506235 SLC26A1 UBXN6 ZNF671 MIR590
CDHR2 PHOX2A DDN RNPC3 MMP19 PEX11G TSC22D1-AS1 STKLD1 SLC25A53 FAM193A RNF8 DCST2 ZNF800 ANP32A-IT1 STK36 DYNC2I1 ZNF777 NCAPD3 SNORD19B CCDC12 CYP3A5 SCARNA2 DMTF1 SPHK2 CARD9
SLC4A2 SCARNA12 TYK2 RSKR MZF1 AP1S1 TEKTIP1 SNORA8 PEX6 STRADA TMEM259 ZNF3 MSX1 CSNK1G2 TMEM74B LOC390806 SLFNL1 MAGIX PDCD4-AS1 PPAN LRRC24 STAG3L2 TMEM120A CNP NDUFA7
C1QTNF12 PLCG1 ABHD17A METTL26 MIR4517 PDE12 TUSC2 EDF1 CCDC78 POLA2 SEC31B MLANA ANAPC2 RELT ANKLE1 ANKRD17

Set: HCC1143
disease: primary ductal carcinoma (Cell Line Ontology, CLO_0003630)
